Organism: Homo sapiens
Source: HGNC gene groups

Members (9):
ALKBH5, ALKBH4, ALKBH3, ALKBH1, ALKBH8, ALKBH2, FTO, ALKBH6, ALKBH7

Gene group: Alkylation repair homologs (ALKBH)
Members of this family are homologous to AlkB, an E.coli enzyme that repairs alkylated DNA and RNA.The 9 human homologs are all members of the alpha-ketoglutarate and FE(II)-dependent dioxygenase superfamily. References: PMID:26003568.
Identifier: HGNC group 401
